# Signaling events mediated by focal adhesion kinase

Organism: Homo sapiens
Source: Harmonizome dataset PID Pathways
Set type: pathway
Association: protein-pathway associations from curated pathways
Measurement: association by literature curation

Genes (58):
- MAPK9 (mitogen-activated protein kinase 9)
- MAP2K4 (mitogen-activated protein kinase kinase 4)
- ITGA5 (integrin subunit alpha 5)
- ACTN1 (actinin alpha 1)
- ARHGAP26 (Rho GTPase activating protein 26)
- SH3GL1 (SH3 domain containing GRB2 like 1, endophilin A2)
- PTPN21 (protein tyrosine phosphatase non-receptor type 21)
- CRK (CRK proto-oncogene, adaptor protein)
- NCK1 (NCK adaptor protein 1)
- CAPN2 (calpain 2)
- ROCK2 (Rho associated coiled-coil containing protein kinase 2)
- ARHGEF28 (Rho guanine nucleotide exchange factor 28)
- RAP1A (RAP1A, member of RAS oncogene family)
- JUN (Jun proto-oncogene, AP-1 transcription factor subunit)
- WASL (WASP like actin nucleation promoting factor)
- RHOA (ras homolog family member A)
- GRB2 (growth factor receptor bound protein 2)
- ELMO1 (engulfment and cell motility 1)
- VCL (vinculin)
- NCK2 (NCK adaptor protein 2)
- GRB7 (growth factor receptor bound protein 7)
- MAPK1 (mitogen-activated protein kinase 1)
- MAPK8IP3 (mitogen-activated protein kinase 8 interacting protein 3)
- PXN (paxillin)
- FYN (FYN proto-oncogene, Src family tyrosine kinase)
- PIK3CA (phosphatidylinositol-4,5-bisphosphate 3-kinase catalytic subunit alpha)
- ARHGEF7 (Rho guanine nucleotide exchange factor 7)
- GIT2 (GIT ArfGAP 2)
- RAC1 (Rac family small GTPase 1)
- RASA1 (RAS p21 protein activator 1)
- ACTA1 (actin alpha 1, skeletal muscle)
- MMP14 (matrix metallopeptidase 14)
- RRAS (RAS related)
- TLN1 (talin 1)
- ETS1 (ETS proto-oncogene 1, transcription factor)
- PAK1 (p21 (RAC1) activated kinase 1)
- ITGB1 (integrin subunit beta 1)
- MAPK8 (mitogen-activated protein kinase 8)
- ARHGEF11 (Rho guanine nucleotide exchange factor 11)
- KLF8 (KLF transcription factor 8)
- BRAF (B-Raf proto-oncogene, serine/threonine kinase)
- SRC (SRC proto-oncogene, non-receptor tyrosine kinase)
- ITGB5 (integrin subunit beta 5)
- SOS1 (SOS Ras/Rac guanine nucleotide exchange factor 1)
- PLCG1 (phospholipase C gamma 1)
- PIK3R1 (phosphoinositide-3-kinase regulatory subunit 1)
- CCND1 (cyclin D1)
- ARHGAP35 (Rho GTPase activating protein 35)
- ITGAV (integrin subunit alpha V)
- RAPGEF1 (Rap guanine nucleotide exchange factor 1)
- RAF1 (Raf-1 proto-oncogene, serine/threonine kinase)
- BCAR1 (BCAR1 scaffold protein, Cas family member)
- BMX (BMX non-receptor tyrosine kinase)
- DOCK1 (dedicator of cytokinesis 1)
- MAP2K1 (mitogen-activated protein kinase kinase 1)
- YES1 (YES proto-oncogene 1, Src family tyrosine kinase)
- RAP1B (RAP1B, member of RAS oncogene family)
- ASAP1 (ArfGAP with SH3 domain, ankyrin repeat and PH domain 1)

Link: http://public.ndexbio.org/#/network/8fb80085-6195-11e5-8ac5-06603eb7f303
